iModulon: pgi KO iModulon
Species: Escherichia coli K-12 MG1655
Database: iModulonDB, dataset modulome
Function: pgi KO
Category: Carbon Metabolism
Method: independent component analysis of an RNA expression compendium
Expression variance explained: 0.14%

Member genes:
- pgi (b4025): glucose-6-phosphate isomerase [Nucleotide transport and metabolism]
- sgrT (b4662): putative inhibitor of the PtsG glucose transporter [Energy production and conversion]
